Organism: Homo sapiens
Source: DisGeNET, curated associations
Class: Disease or Syndrome

Associated genes (20):
- GJB2 (gap junction protein beta 2): score 0.40; CTD; 1 papers
- JAG1 (jagged canonical Notch ligand 1): score 0.30; CTD; 1 papers
- AK2 (adenylate kinase 2): score 0.30; CTD; 1 papers
- BDNF (brain derived neurotrophic factor): score 0.30; CTD; 2 papers
- CACNA1D (calcium voltage-gated channel subunit alpha1 D): score 0.30; CTD; 1 papers
- GJB3 (gap junction protein beta 3): score 0.30; CTD; 1 papers
- SMAD4 (SMAD family member 4): score 0.30; CTD; 1 papers
- MITF (melanocyte inducing transcription factor): score 0.30; CTD; 1 papers
- NR4A2 (nuclear receptor subfamily 4 group A member 2): score 0.30; CTD; 4 papers
- PAX3 (paired box 3): score 0.30; CTD; 1 papers
- POLD1 (DNA polymerase delta 1, catalytic subunit): score 0.30; CTD; 1 papers
- CDC14A (cell division cycle 14A): score 0.30; CTD; 1 papers
- OTOF (otoferlin): score 0.30; CTD; 1 papers
- CLDN14 (claudin 14): score 0.30; CTD; 1 papers
- PCDH15 (protocadherin related 15): score 0.30; CTD; 1 papers
- ESPN (espin): score 0.30; CTD; 2 papers
- SERAC1 (serine active site containing 1): score 0.30; CTD; 1 papers
- TMTC2 (transmembrane O-mannosyltransferase targeting cadherins 2): score 0.30; CTD; 1 papers
- SLC26A5 (solute carrier family 26 member 5): score 0.30; CTD; 1 papers
- PJVK (pejvakin): score 0.30; CTD; 1 papers

Disease: Prelingual Deafness
UMLS: C0011052
